Organism: Homo sapiens
Source: Gene Ontology annotations
Aspect: biological process
Evidence codes: IDA direct assay

Genes annotated directly (2):
- FURIN (furin, paired basic amino acid cleaving enzyme): involved in, IDA PMID:8615794
- PCSK6 (proprotein convertase subtilisin/kexin type 6): involved in, IDA PMID:8615794

GO term: nerve growth factor production
The appearance of nerve growth factor (NGF) due to biosynthesis or secretion by cells in a neuron's target field, resulting in an increase in its intracellular or extracellular levels.
Identifier: GO:0032902
Synonyms: beta-nerve growth factor production; NGF production
Parent terms: is a neurotrophin production
